# cleavage furrow ingression

Organism: Homo sapiens
Source: Gene Ontology annotations
Aspect: biological process
Evidence codes: IMP mutant phenotype

Advancement of the cleavage furrow from the outside of the cell inward towards the center of the cell. The cleavage furrow acts as a 'purse string' which draws tight to separate daughter cells during cytokinesis and partition the cytoplasm between the two daughter cells. The furrow ingresses until a cytoplasmic bridge is formed.

Genes annotated directly (1):
- ALKBH4 (alkB homolog 4, lysine demethylase): involved in, IMP PMID:23673617

Further genes annotated to more specific terms (1):
- ARF1 (ARF GTPase 1)

Identifier: GO:0036090
Synonyms: cleavage furrow contraction
Parent terms: is a cytokinetic process; is a plasma membrane invagination; part of cytoskeleton-dependent cytokinesis
Child terms with annotated genes: mitotic cleavage furrow ingression (1)
